# SSBP2 (single stranded DNA binding protein 2)

Organism: Homo sapiens
Source: RegNetwork

Targets (3):
- EWSR1 (EWS RNA binding protein 1)
- IL36RN (interleukin 36 receptor antagonist)
- LDB1 (LIM domain binding 1)
